Thyroid cancer follicular
Homo sapiens, Enrichr library Rare Diseases AutoRIF ARCHS4 Predictions

Set type: genes associated with a disease
Resource: https://amp.pharm.mssm.edu/geneshot/

Genes (200):
ABCC1, ABCD1, ACTN1, ACTN4, AKT1, AKT1S1, AMPD3, ANAPC2, ANKRD52, ANO6, ANXA11, APH1A, ARHGAP31, ARHGEF11, ARHGEF2, ATP13A3, ATXN7L3, B4GALT5, BCL3, BCL9L, BLTP2, CALR, CANT1, CAPN1, CAPNS1,
CAPZB, CCDC71, CDC42BPB, CEBPB, CENPB, CHMP4B, CHPF2, CLCN7, CLPTM1, CMTR1, COPG1, CTSA, CTSB, CTSD, CTSZ, CYFIP1, DLST, DNM2, DRAM1, EHD1, EHD4, EIF4G1, ELF4, ERF, ERGIC1,
FAM120A, FBRS, FLII, FLNA, FOSL2, FOXE1, FURIN, GAA, GAK, GANAB, GATAD2A, GNAI2, GNB2, GNS, GPR107, GRAMD1A, GRINA, GRN, HDLBP, HELZ2, HEXB, HIRA, HNRNPL, HNRNPUL1, IER3,
IGF2R, IL13RA1, INF2, INPPL1, ISY1-RAB43, KCNQ1, KDM5C, KHNYN, KLF16, LAMP1, LASP1, LMNA, LRP10, LRRC59, MAFG, MAN2B1, MAP2K3, MAPKAPK2, METRNL, MGAT1, MGAT4B, MINK1, MLEC, MMP14, MOGS,
MVP, MYH9, MYO1C, MYO1E, MYO9B, MYOF, NACC1, NAGLU, NCOR2, NDST1, NFKB1, NFKB2, NIBAN2, NINJ1, NOP9, NOTCH2, NUCB1, OGFR, P4HB, PACSIN2, PCNX3, PFKFB3, PHRF1, PIEZO1, PIM3,
PLAUR, PLCB3, PLEKHM2, PLXNB2, PNPLA6, PPARD, PPIF, PSAP, PTPN1, RAB35, RAB5C, RAD23B, RAPGEF1, RELB, REXO1, RIPK1, RNF19B, RPS6KA4, RRBP1, SBF1, SBNO2, SCAF1, SDF4, SEC16A, SEC61A1,
SEPTIN9, SLC38A10, SLC39A7, SLC4A2, SMG5, SNX33, SNX9, SPHK1, SPSB1, SQOR, SQSTM1, SRC, SUPT6H, SURF4, SZRD1, TAOK2, TATDN2, TBC1D2, TBC1D2B, TBC1D9B, TFE3, TGOLN2, TICAM1, TLN1, TMBIM1,
TMEM127, TMEM63B, TNIP1, TNS3, TOM1, TPD52L2, TPM4, TRAF7, TRAPPC10, TRIM25, TRIP10, TRIP12, TSPAN4, U2AF2, UBE2Z, UPF1, USP12, VASP, WDR1, WDR81, XAB2, YKT6, ZC3H12A, ZC3H7B, ZDHHC5
